Organism: Saccharomyces cerevisiae S288C
Source: Gene Ontology annotations
Aspect: biological process
Evidence codes: IDA direct assay; IMP mutant phenotype

Genes annotated directly (1):
- MSS116 (ATP-dependent RNA helicase): involved in, IMP PMID:15618406; IDA PMID:17081564

GO term: Group II intron splicing
The splicing of Group II introns. This occurs by a ribozymic mechanism where the intron sequence forms a distinct 3D structure, characteristic of Group II introns and containing splice site consensus sequences, that is involved in catalyzing the splicing reactions, though protein factors are also required in vivo. Splicing occurs by a series of two transesterification reactions (mechanistically similar to those for splicing of nuclear mRNAs) initiated by a bulged adenosine residue within the intron sequence as the initiating nucleophile. The intron is excised as a lariat.
Identifier: GO:0000373
Parent terms: is a RNA splicing, via transesterification reactions with bulged adenosine as nucleophile
